Disease: hereditary elliptocytosis
Species: Saccharomyces cerevisiae S288C
Database: Alliance of Genome Resources disease annotations
Description: A hematopoietic system disease characterized by oval or elliptical red blood cells, slight or absent hemolysis with little or no anemia; splenomegaly is often present.
Identifier: DOID:2373
Synonyms: congenital elliptocytosis; hereditary elliptocytoses; hereditary ovalocytosis; ovalocytosis
Parent terms: is a congenital hemolytic anemia
Child terms with annotated genes: midface hypoplasia, hearing impairment, elliptocytosis, and nephrocalcinosis (1)
Evidence codes: IEA electronic annotation

Associated genes (1):
- BOR1 (Bor1p): marker via orthology, IEA based on SLC4A1 (Hsa)

Further genes annotated to more specific terms (1):
- YOR289W (uncharacterized protein)
